# GOMF_ATP_DEPENDENT_PROTEIN_FOLDING_CHAPERONE

Organism: Homo sapiens
Source: MSigDB 2026.2.Hs, GO molecular function

ATP-dependent protein folding chaperone

Members (28):
CCT8L1P HSP90AA4P HSPA8 HSP90AA5P CCT6A CCT8 CLPX TOR1A TRAP1 TCP1 CCT3 CCT2 CCT8L2 DNAJA3 CCT4 HSP90AB2P HSP90B2P HSP90AB1 CCT7 HSP90AA1 CCT5 HSP90AB3P CCT6B HSP90B1 LONP1
HSPD1 HSP90AA2P HSP90AB4P

Exact source: GO:0140662
